mental
Homo sapiens, Harmonizome dataset GeneRIF Biological Term Annotations

Set type: biological term
Association: gene-biological term associations from literature-supported statements describing functions of genes
Measurement: association by literature curation

Genes (238):
WWOX, GTF2I, TECR, HDAC4, GRIN2B, KDM5C, WNK3, NLGN4X, IL6, SLC6A3, FOXG1, IVD, DIO2, POMT1, EEF1A1, POMT2, SETBP1, BSCL2, BDNF, DOCK8, SMARCA1, DLG3, PARG, RUNX1, GLB1,
CDK5R1, SLC9A6, CUL4B, CDKL3, FRA11A, VLDLR, ATP1A2, HUWE1, NFKB1, L1CAM, ATRX, DOP1B, GRIN2A, LAMB2, CACNA1A, UBE2A, NR3C2, TARDBP, ZNF674, OPHN1, LAMA2, ARHGEF9, ADRB2, FGD1, SLC38A5,
AQP2, FOXP1, MRX81, NLGN4Y, SPAST, SCN1A, PIGV, GLDC, SMC1A, CASK, TRAPPC9, MCPH1, STAU1, PGAP2, YKT6, ZEB2, NDEL1, TSC1, DEL9P, GH1, SOX3, F8, ZDHHC9, NXF5, DNAJC6,
IKBKG, AR, FLNA, FTSJ1, HOMER1, HTR1A, KIF11, PON1, ACSL4, AGTR2, S100B, DCAF17, HTR2C, ZCCHC12, PQBP1, MAGT1, TP53, AP4M1, NCAM1, PLP2, SLC6A4, CAPRIN1, CCL11, SMC3, CMD1B,
MRX82, SMS, STARD3, RPS6KA3, GABBR1, UPF3B, OCRL, SHANK2, HEPACAM, MAOA, SIM2, PJA1, CPLX1, OMG, CC2D1A, NF1, MEF2C, SLC26A4, NPAS4, DISC1, BSX, LRP5, CLN5, HSD17B10, ZNF711,
ARX, PHOX2A, GLRA1, GHR, SHANK3, ZFYVE26, NRXN1, PAK3, SLC1A2, CPLX2, ADIPOQ, ASPM, PDYN, TNF, SYNGAP1, NEXMIF, ALPL, KLF8, SEMA3F, OXT, IYD, REST, DMPK, DIPK2A, PDE4B,
MTHFR, SPG11, STARD3NL, NRGN, CNTNAP2, SLC16A2, LGR4, NKX2-1, TNFRSF11B, CRP, BRWD3, SERPINE1, PRSS12, GRIK2, DIPK2B, TNXB, CA8, PHF8, MAPT, SLC6A8, KCNJ11, MT-CO1, KCNJ6, TNC, CRBN,
TCF4, PCDH19, SRGAP3, TMEM47, DRD2, CC2D2A, IGF2BP1, IGF1, ST8SIA2, CASR, CAMK4, HOXA1, S100A10, ADRB1, PLAT, FKRP, TSPAN7, GRM5, ARSA, IL1RAPL1, POMGNT1, CBS, FMR1, STRA6, MCRS1,
ZNF630, HSF4, SPART, PMM1, LIM2, TH, APOE, FUS, CYB5R3, ADARB1, OFD1, NSD1, PITX3, PAX6, ADA, NDE1, KCNK9, MED12, CDKL5, TUSC3, DCX, CSMD3, ZNF592, SNCA, STIL,
RAC1, MECP2, GBA2, CYP46A1, COMT, RAB3A, SCN2A, GRIA3, MID2, DMD, NOS3, PRODH, LEPR
